# phosphatidylinositol phosphate 4-phosphatase activity

Organism: Bos taurus
Source: Gene Ontology annotations
Aspect: molecular function
Evidence codes: IEA electronic annotation

Catalysis of the removal of the 4-phosphate group of a phosphatidylinositol phosphate.

Genes annotated directly (1):
- INPP5F (inositol polyphosphate-5-phosphatase F): enables, IEA

Further genes annotated to more specific terms (6):
- INPP4A (inositol polyphosphate-4-phosphatase type I A)
- INPP4B (inositol polyphosphate-4-phosphatase type II B)
- SACM1L (SAC1 like phosphatidylinositide phosphatase)
- PIP4P2 (phosphatidylinositol-4,5-bisphosphate 4-phosphatase 2)
- PIP4P1 (phosphatidylinositol-4,5-bisphosphate 4-phosphatase 1)
- SYNJ1 (synaptojanin 1)

Identifier: GO:0034596
Synonyms: phosphoinositide 4-phosphatase activity; PI(4)P-phosphatase activity; PI4P-phosphatase activity; PtdIns4P-phosphatase activity
Parent terms: is a phosphatidylinositol phosphate phosphatase activity
Child terms with annotated genes: phosphatidylinositol-3,4-bisphosphate 4-phosphatase activity (2); phosphatidylinositol-4,5-bisphosphate 4-phosphatase activity (2); phosphatidylinositol-4-phosphate phosphatase activity (3)
